BDKRB2 (Homo sapiens): relations recorded in curated interaction databases

BDKRB2 interacts with AATK (IntAct/BioGRID) [PMID 28298427]; ACE (BioGRID/HPRD) [PMID 10748135, 17077303]; AGTR1 (IntAct/BioGRID/HPRD) [PMID 10993080, 28298427]; AP2M1 (IntAct/BioGRID) [PMID 28298427]; BAG3 (BioGRID) [PMID 23824909]; CD81 (IntAct/BioGRID) [PMID 28298427]; CD82 (IntAct/BioGRID) [PMID 28298427]; CLCA4 (IntAct/BioGRID) [PMID 28298427]; EFS (IntAct/BioGRID) [PMID 28298427]; GINM1 (BioGRID) [PMID 33961781]; GNA11 (HPRD) [PMID 12130679]; GRK2 (HPRD) [PMID 11517230]; GRK3 (HPRD) [PMID 11517230]; GRK4 (HPRD) [PMID 11517230]; GRK5 (HPRD) [PMID 11517230]; GRK6 (HPRD) [PMID 11517230]; GRSF1 (IntAct) [PMID 24211782]; HAX1 (IntAct) [PMID 24211782]; HERC2 (IntAct/BioGRID) [PMID 28298427]; INF2 (IntAct/BioGRID) [PMID 28298427]; KIF23 (BioGRID) [PMID 31586073]; LMNA (IntAct) [PMID 24211782]; MPI (IntAct/BioGRID) [PMID 28298427]; NIF3L1 (IntAct/BioGRID) [PMID 28298427]; NOS1 (BioGRID/HPRD) [PMID 10681501].
BDKRB2 interacts with NOS3 (HPRD) [PMID 10681501]; PEX16 (IntAct/BioGRID) [PMID 28298427]; PPL (IntAct) [PMID 24211782]; PRKCD (HPRD) [PMID 11517230]; PTPN11 (HPRD) [PMID 12177051]; SHARPIN (IntAct) [PMID 24211782]; SLC2A8 (IntAct/BioGRID) [PMID 28298427]; SLC35A4 (IntAct/BioGRID) [PMID 28298427]; SPG7 (IntAct/BioGRID) [PMID 28298427]; SPNS1 (IntAct/BioGRID) [PMID 28298427]; STUB1 (IntAct) [PMID 24211782]; SYNE1 (IntAct/BioGRID) [PMID 28298427]; SYNE2 (BioGRID) [PMID 28298427]; SYNGR2 (IntAct/BioGRID) [PMID 28298427]; TMEM11 (IntAct/BioGRID) [PMID 28298427]; TMEM70 (IntAct/BioGRID) [PMID 28298427]; TPI1 (IntAct/BioGRID) [PMID 28298427]; USP4 (IntAct/BioGRID) [PMID 28298427].